microRNA set: MRPS10
Species: Homo sapiens
Database: miEAA, NPInter mature

microRNAs (18):
- hsa-miR-4276
- hsa-miR-557
- hsa-miR-759
- hsa-miR-18a-3p
- hsa-miR-1207-3p
- hsa-miR-583
- hsa-miR-888-3p
- hsa-miR-4287
- hsa-miR-3158-3p
- hsa-miR-3133
- hsa-miR-507
- hsa-miR-2909
- hsa-miR-302a-3p
- hsa-miR-495-3p
- hsa-miR-186-3p
- hsa-miR-570-3p
- hsa-miR-3166
- hsa-miR-324-3p
